# UDP-glucuronate biosynthetic process (GO:0006065)

Organism: Mus musculus
Source: miEAA, GO Annotations indirect mature

microRNAs (1):
mmu-miR-340-5p
